Relations of Homo sapiens LLCFC1 in curated interaction databases, through Pathway Commons

LLCFC1 interacts with ABCA2 (BioGRID) [PMID 33961781]; ABHD14A (BioGRID) [PMID 33961781]; AGRN (BioGRID) [PMID 33961781]; APOL2 (BioGRID) [PMID 33961781]; ARSB (BioGRID) [PMID 33961781]; ARSK (BioGRID) [PMID 33961781]; ATP12A (BioGRID) [PMID 33961781]; B4GALNT1 (BioGRID) [PMID 33961781]; BMP1 (BioGRID) [PMID 33961781]; BRI3BP (BioGRID) [PMID 33961781]; CACNA2D1 (BioGRID) [PMID 33961781]; CACNA2D2 (BioGRID) [PMID 33961781]; CCPG1 (BioGRID) [PMID 33961781]; CELSR3 (BioGRID) [PMID 33961781]; CEMIP2 (BioGRID) [PMID 33961781]; CFTR (IntAct) [PMID 35156780]; CHPF (BioGRID) [PMID 33961781]; CHPF2 (BioGRID) [PMID 33961781]; CHST10 (BioGRID) [PMID 33961781]; CHST12 (BioGRID) [PMID 33961781]; CHSY1 (BioGRID) [PMID 33961781]; CNTNAP1 (BioGRID) [PMID 33961781]; CNTNAP3 (BioGRID) [PMID 33961781]; COL14A1 (BioGRID) [PMID 33961781]; CPE (BioGRID) [PMID 33961781].
LLCFC1 interacts with CTSF (BioGRID) [PMID 33961781]; CTSV (BioGRID) [PMID 33961781]; DCHS1 (BioGRID) [PMID 33961781]; DHFR2 (BioGRID) [PMID 33961781]; DNAJB5 (BioGRID) [PMID 33961781]; DNAJB9 (BioGRID) [PMID 33961781]; ECE1 (BioGRID) [PMID 33961781]; EDEM1 (BioGRID) [PMID 33961781]; EDEM3 (BioGRID) [PMID 33961781]; EGFL7 (BioGRID) [PMID 33961781]; EMC3 (BioGRID) [PMID 33961781]; EMC4 (BioGRID) [PMID 33961781]; EMILIN2 (BioGRID) [PMID 33961781]; ENPP1 (BioGRID) [PMID 33961781]; EOGT (BioGRID) [PMID 33961781]; EPHB4 (BioGRID) [PMID 33961781]; ERO1B (BioGRID) [PMID 33961781]; EXT1 (BioGRID) [PMID 33961781]; EXTL3 (BioGRID) [PMID 33961781]; FAT1 (BioGRID) [PMID 33961781]; FAT4 (BioGRID) [PMID 33961781]; FGFR1 (BioGRID) [PMID 33961781]; FLVCR1 (BioGRID) [PMID 33961781]; FSTL1 (BioGRID) [PMID 33961781]; GALNS (BioGRID) [PMID 33961781].
LLCFC1 interacts with GAS6 (BioGRID) [PMID 33961781]; GASK1A (BioGRID) [PMID 33961781]; GDF11 (BioGRID) [PMID 33961781]; GPC3 (BioGRID) [PMID 33961781]; HAPLN3 (BioGRID) [PMID 33961781]; HYAL2 (BioGRID) [PMID 33961781]; HYOU1 (BioGRID) [PMID 33961781]; IDUA (BioGRID) [PMID 33961781]; INHBE (BioGRID) [PMID 33961781]; ITGA2 (BioGRID) [PMID 33961781]; ITGA4 (BioGRID) [PMID 33961781]; ITGA7 (BioGRID) [PMID 33961781]; ITGA8 (BioGRID) [PMID 33961781]; KLHL11 (BioGRID) [PMID 33961781]; LAMA3 (BioGRID) [PMID 33961781]; LAMA5 (BioGRID) [PMID 33961781]; LARGE2 (BioGRID) [PMID 33961781]; LMLN (BioGRID) [PMID 33961781]; LRFN3 (BioGRID) [PMID 33961781]; MAN2A1 (BioGRID) [PMID 33961781]; MAN2A2 (BioGRID) [PMID 33961781]; MAN2B1 (BioGRID) [PMID 33961781]; MBTPS1 (BioGRID) [PMID 33961781]; MELK (BioGRID) [PMID 33961781]; METRN (BioGRID) [PMID 33961781].
LLCFC1 interacts with MGAT5 (BioGRID) [PMID 33961781]; MOXD1 (BioGRID) [PMID 33961781]; NAGLU (BioGRID) [PMID 33961781]; NID2 (BioGRID) [PMID 33961781]; NLGN1 (BioGRID) [PMID 33961781]; NOMO1 (BioGRID) [PMID 33961781]; NPC2 (BioGRID) [PMID 33961781]; PLCH1 (BioGRID) [PMID 33961781]; PLTP (BioGRID) [PMID 33961781]; PLXNA2 (BioGRID) [PMID 33961781]; PLXNB2 (BioGRID) [PMID 33961781]; POGLUT1 (BioGRID) [PMID 33961781]; POGLUT3 (BioGRID) [PMID 33961781]; POTEF (BioGRID) [PMID 33961781]; PROS1 (BioGRID) [PMID 33961781]; PXDN (BioGRID) [PMID 33961781]; RPL23 (BioGRID) [PMID 33961781]; SARAF (BioGRID) [PMID 33961781]; SEL1L3 (BioGRID) [PMID 33961781]; SEMA3C (BioGRID) [PMID 33961781]; SERPINF1 (BioGRID) [PMID 33961781]; SLC25A5 (BioGRID) [PMID 33961781]; SLC29A1 (BioGRID) [PMID 33961781]; SLC47A1 (BioGRID) [PMID 33961781]; SLCO1A2 (BioGRID) [PMID 33961781].
LLCFC1 interacts with SMPD1 (BioGRID) [PMID 33961781]; SQLE (BioGRID) [PMID 33961781]; STC2 (BioGRID) [PMID 33961781]; SULF1 (BioGRID) [PMID 33961781]; SULF2 (BioGRID) [PMID 33961781]; TENM3 (BioGRID) [PMID 33961781]; TIMP3 (BioGRID) [PMID 33961781]; TMEM131 (BioGRID) [PMID 33961781]; TMEM132A (BioGRID) [PMID 33961781]; TMUB2 (BioGRID) [PMID 33961781]; TOR1B (BioGRID) [PMID 33961781]; TOR2A (BioGRID) [PMID 33961781]; TOR3A (BioGRID) [PMID 33961781]; TUBA1A (BioGRID) [PMID 33961781]; TUBA1C (BioGRID) [PMID 33961781]; TUBB3 (BioGRID) [PMID 33961781]; TUBB8 (BioGRID) [PMID 33961781]; VWDE (BioGRID) [PMID 33961781]; WNT5A (BioGRID) [PMID 33961781]; ZBTB48 (IntAct/BioGRID/HPRD) [PMID 16189514].